Organism: Danio rerio
Source: FishEnrichr library Phenotype GeneRIF Predicted zscore
Set type: genes predicted for the term from their co-expression with genes already linked to it

Genes (115):
- fzd7b (frizzled class receptor 7b)
- sp1 (sp1 transcription factor)
- gspt1l (G1 to S phase transition 1, like)
- apela (apelin receptor early endogenous ligand)
- gsc (goosecoid)
- ftr82 (finTRIM family, member 82)
- tdgf1 (teratocarcinoma-derived growth factor 1)
- med24 (mediator complex subunit 24)
- dvl2 (dishevelled segment polarity protein 2)
- pwp2h (PWP2 small subunit processome component)
- ccnd1 (cyclin D1)
- gbx1 (gastrulation brain homeobox 1)
- pou5f3 (POU domain, class 5, transcription factor 3)
- ctnna1 (catenin alpha 1)
- irx7 (iroquois homeobox 7)
- dtl (denticleless E3 ubiquitin protein ligase adapter)
- cdc6 (cell division cycle 6 homolog (S. cerevisiae))
- vox (ventral homeobox)
- arf1 (ARF GTPase 1)
- fgfr1a (fibroblast growth factor receptor 1a)
- etv5b (ETS variant transcription factor 5b)
- cdc25b (cell division cycle 25B)
- aurka (aurora kinase A)
- elovl7b (ELOVL fatty acid elongase 7b)
- ddx39ab (DExD-box helicase 39Ab)
- ncaph (non-SMC condensin I complex, subunit H)
- sae1 (SUMO1 activating enzyme subunit 1)
- smarca4a (SWI/SNF related BAF chromatin remodeling complex subunit ATPase 4a)
- ctbp1 (C-terminal binding protein 1)
- fgf3 (fibroblast growth factor 3)
- pak4 (p21 protein (Cdc42/Rac)-activated kinase 4)
- nanog (nanog homeobox)
- her5 (hairy-related 5)
- cnot8 (CCR4-NOT transcription complex, subunit 8)
- nipblb (NIPBL cohesin loading factor b)
- id1 (inhibitor of DNA binding 1, HLH protein)
- gdf3 (growth differentiation factor 3)
- mtrex (Mtr4 exosome RNA helicase)
- gna13b (G protein subunit alpha 13b)
- sox11b (SRY-box transcription factor 11b)
- her1 (hairy-related 1)
- ddx27 (DEAD-box helicase 27)
- racgap1 (Rac GTPase activating protein 1)
- smarcc1a (SWI/SNF related BAF chromatin remodeling complex subunit C1a)
- krt8 (keratin 8)
- ctnnb2 (catenin, beta 2)
- stm (starmaker)
- rac1a (Rac family small GTPase 1a)
- snw1 (SNW domain containing 1)
- wls (Wnt ligand secretion mediator)
- fbl (fibrillarin rRNA 2'-O-methyltransferase)
- eve1 (even-skipped-like1)
- rad21a (RAD21 cohesin complex component a)
- acvr2ba (activin A receptor type 2Ba)
- tmprss4a (transmembrane serine protease 4a)
- ttk (ttk protein kinase)
- acvr1l (activin A receptor, type 1 like)
- asb11 (ankyrin repeat and SOCS box containing 11)
- irag2 (inositol 1,4,5-triphosphate receptor associated 2)
- pnn (pinin, desmosome associated protein)
- metap2b (methionyl aminopeptidase 2b)
- tnpo2a (transportin 2a)
- wnt8a (wingless-type MMTV integration site family, member 8a)
- lft1 (lefty1)
- slc43a1a (solute carrier family 43 member 1a)
- klf17 (KLF transcription factor 17)
- desi2 (desumoylating isopeptidase 2)
- vangl2 (VANGL planar cell polarity protein 2)
- prickle1b (prickle homolog 1b)
- cyp26a1 (cytochrome P450 family 26 subfamily A member 1)
- epb41l5 (erythrocyte membrane protein band 4.1 like 5)
- rrm2 (ribonucleotide reductase M2 polypeptide)
- cdh1 (cadherin 1, type 1, E-cadherin (epithelial))
- mapk14a (mitogen-activated protein kinase 14a)
- akap12b (A-kinase anchoring protein 12b)
- hcfc1a (host cell factor C1a)
- ncapd2 (non-SMC condensin I complex, subunit D2)
- uhrf1 (ubiquitin-like with PHD and ring finger domains 1)
- erbb2 (erb-b2 receptor tyrosine kinase 2)
- gpc4 (glypican 4)
- her7 (hairy and enhancer of split related-7)
- tbx16 (T-box transcription factor 16)
- ctcf (CCCTC-binding factor (zinc finger protein))
- snai1a (snail family zinc finger 1a)
- hdac1 (histone deacetylase 1)
- rarab (retinoic acid receptor, alpha b)
- etv4 (ETS variant transcription factor 4)
- cdk2 (cyclin dependent kinase 2)
- heatr1 (HEAT repeat containing 1)
- sall4 (spalt-like transcription factor 4)
- nucleolin (nucleolin multifunctional protein)
- mych (myelocytomatosis oncogene homolog)
- wnt5b (wingless-type MMTV integration site family, member 5b)
- elavl1a (ELAV like RNA binding protein 1a)
- cdt1 (chromatin licensing and DNA replication factor 1)
- tbxta (T-box transcription factor Ta)
- bms1 (BMS1 ribosome biogenesis factor)
- brd2a (bromodomain containing 2a)
- bmp2b (bone morphogenetic protein 2b)
- amotl2a (angiomotin like 2a)
- has2 (hyaluronan synthase 2)
- pkd2 (polycystic kidney disease 2)
- chd7 (chromodomain helicase DNA binding protein 7)
- grhl3 (grainyhead like transcription factor 3)
- vrtn (vertebrae development associated)
- dkc1 (dyskerin pseudouridine synthase 1)
- rbmx (RNA binding motif protein X-linked)
- esco2 (establishment of sister chromatid cohesion N-acetyltransferase 2)
- snu13b (SNU13 homolog, small nuclear ribonucleoprotein b (U4/U6.U5))
- ezh2 (enhancer of zeste 2 polycomb repressive complex 2 subunit)
- vgll4l (vestigial like 4 like)
- ssrp1a (structure specific recognition protein 1a)
- ryk (receptor like tyrosine kinase)
- itga5 (integrin subunit alpha 5)
- smad5 (SMAD family member 5)

Gene set: convergent extension involved in gastrulation
